Curated Gene Ontology annotations of one organism
Evidence codes: IDA direct assay

magnesium ion binding (molecular function, GO:0000287)
- SSDG_02809 (Selina-4(15),7(11)-diene synthase ((2E,6E)-farnesyl diphosphate cyclizing)): enables, IDA PMID:24890698

terpene synthase activity (molecular function, GO:0010333)
- SSDG_02809: enables, IDA PMID:23307484; enables, IDA PMID:24890698

Organism: Streptomyces pristinaespiralis ATCC 25486
